# DNA replication initiation

Organism: Nakaseomyces glabratus CBS 138
Source: Gene Ontology annotations
Aspect: biological process
Evidence codes: IEA electronic annotation

The process in which DNA-dependent DNA replication is started; it begins when specific sequences, known as origins of replication, are recognized and bound by the origin recognition complex, followed by DNA unwinding.

Genes annotated directly: acts upstream of or within, IEA (5):
- CAGL0F04939g
- CAGL0G06666g
- CAGL0J04444g
- CAGL0J06424g
- CAGL0K00605g

Further genes annotated to more specific terms (10):
- CAGL0D02596g
- CAGL0D04466g
- CAGL0F04323g
- CAGL0G09801g
- CAGL0J08008g
- CAGL0J08030g
- CAGL0K01815g
- CAGL0K02431g
- CAGL0L01749g
- CAGL0L09471g

Identifier: GO:0006270
Synonyms: DNA-dependent DNA replication initiation
Parent terms: is a DNA metabolic process; part of DNA-templated DNA replication
Child terms with annotated genes: cell cycle DNA replication initiation (11)
